hsa-miR-767-3p
Homo sapiens, DIANA-TarBase v9

Targets supported by HITS-CLIP (39):
- ANP32A (acidic nuclear phosphoprotein 32 family member A)
- ARID3B (AT-rich interaction domain 3B)
- BPTF (bromodomain PHD finger transcription factor)
- CDK5RAP2 (CDK5 regulatory subunit associated protein 2)
- CELSR2 (cadherin EGF LAG seven-pass G-type receptor 2)
- CHD2 (chromodomain helicase DNA binding protein 2)
- CLIP2 (CAP-Gly domain containing linker protein 2)
- DPYSL3 (dihydropyrimidinase like 3)
- EDF1 (endothelial differentiation related factor 1)
- EPRS1 (glutamyl-prolyl-tRNA synthetase 1)
- FASN (fatty acid synthase)
- FHIP1B (FHF complex subunit HOOK interacting protein 1B)
- HSDL1 (hydroxysteroid dehydrogenase like 1)
- KPNA6 (karyopherin subunit alpha 6)
- LCORL (ligand dependent nuclear receptor corepressor like)
- MN1 (MN1 proto-oncogene, transcriptional regulator)
- NUFIP2 (nuclear FMR1 interacting protein 2)
- PCDHA1 (protocadherin alpha 1)
- PCDHA10 (protocadherin alpha 10)
- PCDHA11 (protocadherin alpha 11)
- PCDHA12 (protocadherin alpha 12)
- PCDHA13 (protocadherin alpha 13)
- PCDHA2 (protocadherin alpha 2)
- PCDHA3 (protocadherin alpha 3)
- PCDHA4 (protocadherin alpha 4)
- PCDHA5 (protocadherin alpha 5)
- PCDHA6 (protocadherin alpha 6)
- PCDHA7 (protocadherin alpha 7)
- PCDHA8 (protocadherin alpha 8)
- PCDHA9 (protocadherin alpha 9)
- PCDHAC1 (protocadherin alpha subfamily C, 1)
- PCDHAC2 (protocadherin alpha subfamily C, 2)
- PLXNA2 (plexin A2)
- PSME4 (proteasome activator subunit 4)
- SEMA5A (semaphorin 5A)
- SLITRK5 (SLIT and NTRK like family member 5)
- TAOK3 (TAO kinase 3)
- UNC13A (unc-13 homolog A)
- ZNF423 (zinc finger protein 423)

Targets supported by Luciferase Reporter Assay, Microarrays, Western Blot (1):
MGMT
